# Mitochondrial translation

Organism: Homo sapiens
Source: miEAA, miRPathDB Reactome mature

microRNAs (4):
- hsa-miR-1243
- hsa-miR-16-5p
- hsa-miR-3654
- hsa-miR-615-3p
